Irregular metacarpals
Homo sapiens, Human Phenotype Ontology gene annotations

Irregular morphology of one or more metacarpal bones.

Identifier: HP:0006160
Synonyms: Irregular long bones of hand
Parent terms: is a Abnormal metacarpal morphology

Genes with this phenotype in their diseases (1):
- FLNA (filamin A): otopalatodigital syndrome type 2 (OMIM:304120)
